Organism: Homo sapiens
Source: ChEA3 tissue library, liver
Content: genes co-expressed with the factor in samples of this tissue

Co-expressed genes (300):
CRYZP1, HNRNPA1P49, CTD-2010I16.1, BCLAF1, HEATR1, URB2, ZBTB39, SPRTN, WAPL, GPATCH11, DIS3, RP11-366M4.11, AREL1, RAB3GAP2, MED23, APC, RP11-56B16.2, ZNF398, DSTNP1, EOGT, SUV39H2, TOP2B, ZNF675, RP11-694I15.7, TPRKBP2,
HNRNPA3P9, CEP63, CPSF2, AC073052.1, RP11-568G11.4, ZNF17, NAA25, ZNF287, PBRM1, RAD18, ZFR, ZSCAN25, ACAP2, SRFBP1, MGA, KIAA1143, RP11-536L3.4, PDC, RANBP2, SUPT16H, HBS1L, DDX20, CAV3, HMGB1P14, CCNT1,
CRNKL1, C5orf22, ANAPC1, NSFP1, DNM1P38, XRN2, ZNF678, TAS2R19, NAA15, SOCS4, USP37, TASOR, POC5, EPRS1, RPL7AP60, SETD2, CPSF6, USP45, MKRN2, MTCO2P11, RP11-295D4.7, SYNCRIP, LIN9, HNRNPR, GEMIN5,
GYG1P2, BAG5, NUP205, RUMY3, INTS2, NUFIP1, TAS2R14, TGIF2P1, XPOT, FIP1L1, G3BP1, ATP6V0A2, NUP107, TASOR2, RPL23AP50, RBSN, NUP133, GTF3C4, UBE2CP1, SMARCC1, PPAT, CEP97, RSBN1, BTBD1, ZW10,
AQR, IFTAP, EIF2S1, ETF1, GOPC, ZNF639, GZF1, NUP50, EXOG, NUP153, LL0XNC01-116E7.1, TGS1, TOPBP1, BORA, RLIM, GUF1, PDS5A, RP3-415N12.1, RP11-395L14.17, TPR, XPO4, DCAF1, RBM28, ATR, ZNF518B,
ERI1, DCAF17, TTF2, CPAP, GCNT1P1, ABRAXAS1, AHCTF1, UTP25, WDHD1, SLC30A6, GRIN3A, RP1-102E24.6, ASCC3, UTP20, SERBP1, RP11-25L5.2, ANKRD61, SF3B3, BRAP, RP11-797J4.1, ZNHIT6, ZSCAN12, GOLGA6L17P, CAND1, SENP1,
SMARCAD1, DADB-127H9.10, NDUFB4P9, MED28P1, ATP7A, IQCB1, FSD1L, RFWD3, SPDYE8, HACE1, SMCR8, AFG1L, RP11-638I2.10, RP11-436M15.1, SMCHD1, SDE2, SMARCA5, DDX21, AC066692.3, RBL1, RP11-114F3.5, BLM, SCAF8, MIS18BP1, UBR1,
PCNX4, UBR7, OSBPL8, MAP3K7, KIAA0586, TMED8, ERCC6L2, FANCM, VIPAS39, MPHOSPH9, HAUS6, DBR1, LTN1, TRIM61, SERBP1P6, LARS1, CLASP2, TTC27, DCAF16, KDM3B, PTPN11, XBP1P1, MSH6, UGT2A2, FIGNL1,
CAPN7, CLDN20, AC138517.6, KRR1, CLTC, AP4E1, TRIM33, KDM5A, RP11-383F6.1, BAZ1B, SMYD4, TAS2R3, CHD8, TRIM68, BRCA2, ERCC6L, LATS1, ARID2, RP11-478H16.1, TEX10, RP1-209B5.2, POLA1, BRPF1, PPP2R5E, HSF2,
EXOC7P1, RIMBP3, ZNF805, VHL, ZBED4, RP11-62J1.3, XXBAC-BPGBPG34I8.2, CFAP61, RP3-468K18.6, NPAT, GMPS, TAF2, INTS7, FERRY3, LIN54, OR11M1P, POP1, U2SURP, PDS5B, DDX18, KATNA1, DHX9, DPY19L2, SLC7A5P1, RFXAP,
WDR35, ZNF670-ZNF695, IARS1, RP1-7G5.5, SPMIP3, CMSS1, IFT80, NKRF, ZNF195, TAF5, THAP12, AFG2A, HSPA8P3, RP11-438J1.1, HMGB3P14, RP11-2H8.3, SPDYE9, PPP1R12A, RP11-478C6.5, SMC2, ATP11B, PPIP5K2, MCM8, CCDC136, XRCC5,
GAPVD1, SRP68P3, AGPS, REST, GSTCD, TRIP12, HNRNPA1P59, RP11-445J14.1, ADNP2, CKAP5, POM121B, TARS1, RBM27, MEGF11, ZNF175, CBX5, DET1, MMS22L, EPS15, SETX, AC003989.3, TAS2R15P, STAG1, SP1, SLC16A7

Transcription factor: ZBTB24 (zinc finger and BTB domain containing 24)
